# Bilateral renal hypoplasia

Organism: Homo sapiens
Source: Human Phenotype Ontology gene annotations

Two sided hypoplasia of the kidney.

Genes with this phenotype in their diseases (7):
- CENPF (centromere protein F): Stromme syndrome (OMIM:243605)
- KDM6A (lysine demethylase 6A): Kabuki syndrome 1 (OMIM:147920, 1/1)
- KMT2D (lysine methyltransferase 2D): Kabuki syndrome 1 (OMIM:147920, 1/1)
- NSD2 (nuclear receptor binding SET domain protein 2): Rauch-Steindl syndrome (OMIM:619695, 1/3)
- PUF60 (poly(U) binding splicing factor 60): 8q24.3 microdeletion syndrome (ORPHA:508488, occasional)
- SIX5 (SIX homeobox 5): branchiootorenal syndrome 2 (OMIM:610896, 1/4)
- ZNF699 (zinc finger protein 699): DEGCAGS syndrome (OMIM:619488, 1/13)

Identifier: HP:0012584
Parent terms: is a Renal hypoplasia
